glutathione-disulfide reductase (NADPH) activity (GO:0004362)
Mus musculus, miEAA, GO Annotations indirect mature

microRNAs (1):
mmu-miR-26a-5p
